# ZNF416 (zinc finger protein 416)

Organism: Homo sapiens
Source: ChEA3 tissue library, muscle
Content: genes co-expressed with the factor in samples of this tissue

Co-expressed genes (300):
ZNF256 KTI12 ADO FADD ZKSCAN4 IFT70A HMGN4 C10orf88 TIGD2 DUS2 AMMECR1L ZNF287 PRDM4 ZNF304 ZSCAN32 NIPA2 MGAT2 DDX20 SLC25A15 ZNF410 ATP6V1H GPN1 EXOSC4 ZNF816 VCF1
ZBTB9 ULBP3 GLUD1 TM2D2 MPDU1 LRRC42 MRGBP FKBPL BFAR PALB2 C3orf38 UBE2Q1 YIPF1 PRMT5 SLC25A1P5 EMC8 HNRNPF WDCP DOLK TRUB1 RP11-111K18.1 OVCA2 ZNF473 JAGN1 IFT70B
ZNHIT2 SNX12 CENPN EAF1 PIP4P2 PHF23 DNAJC9 BRMS1 BBS10 PHF5A CLP1 TMED7-TICAM2 ATG101 SLBP POLR1E FAM86C1P FAM187A MRPL49 RTCB GTF2E2 ATMIN ASB7 DNAAF19 TRAPPC3 MED20
CCNQ EIPR1 FAM32A CDKN2AIP YARS2 SMIM15 AAR2 ZNF613 VIPAS39 NECTIN3 YRDC MIPEP HPS6 ZIK1 RAB35 DTD1 RP11-453E17.3 DCUN1D5 INTS12 ZNF184 API5 RIOX1 HOXB2 AC084219.2 ACTR8
ZNF845 CDC123 EEF2KMT IMP3 SLC61A1 ZNF607 NUFIP1 CTD-3138B18.4 AATF DHX32 ZNF229 ENOPH1 OXLD1 PRPF31 WDR46 TRIM37 EIF6 EXO5 NSMCE3 PARS2 ACBD3 C14orf93 SMPD2 SUV39H1 ZNF57
GCC1 PHB1 ZDHHC16 PGBD1 RAP1GDS1 ZNF625-ZNF20 CSTF2 PI4K2A ZNF174 PRDX1 AC006116.27 H2BP1 NME2 EIF2S1 ZNF239 SNX6 LSM1 CDK5 RP11-611L7.2 RPUSD1 CSNK2A1 DNAL4 MSANTD3 CNOT8 PA2G4
PDCD2 RP11-686D22.3 COMMD5 ZNF77 IMPA1 GFER RAB28 XRN2 EIF4H SNAPC2 RAB8A ZNF322 STX18 PRPF4 C1orf74 VPS33B ZBTB2 CDYL2 CCDC137 DNAAF2 RNF139 TCFL5 MEX3C KIAA1191 RRP36
SLC71A2 CSNK1G1 GSKIP LAP3 ZNF137P PLRG1 MINPP1 CCT5 POLR2B NELFE TMED2 TMED7 RRP9 PRELID3B ALKBH1 RAB18 MTMR6 RNF4 TBL2 AC093724.2 TTLL1 SENP3 NTAQ1 PLEKHB2 PPM1G
TOMM22 ATG5 LLNLR-285B5.1 CERS2 ABHD5 BBS7 KATNA1 DCK ZNF408 BUD13 RRAS2 ZNF222 ETF1 GTF2B FTSJ3 TMEM183A ZNF112 ZNF627 SMG8 WASHC5 RER1 CCDC51 COPRS ELOA ANKRD18EP
SLC71A1 ZNF622 EOLA2 METTL23 PPP1R8 IPPK TRIM26 HSPA14 H3-7 CFAP20 MSANTD4 RP11-27I1.4 FAM86DP STX6 M6PR BCL2L2-PABPN1 RRN3 CLTA ALG2 PDF PDSS1 RAN LRRC8D ZSWIM3 DYRK3
PKM DCPH1 CPSF3 ZNF883 RP11-244H3.4 NANP RP11-598P20.3 TARS1 TEN1 OBI1 MBLAC2 ZSCAN20 ZNF211 CAPNS1 GDI2 THAP3 KDM4A DNAJC25 EFL1 UTP14A BLOC1S4 MED8 SLC30A5 AVEN C6orf47
CD2BP2 YTHDF2 ESS2 CENPQ ZMYND19 UBE2L3 ZNF180 TWF1 ZNF749 ADSS2 B3GNT2 COPB1 UTP18 KCTD5 SAP30 EXOC1 TMX2P1 CCDC71 FUCA2 PES1 TBCC RNF185 CBR3 ARHGEF18 COPB2
